Organism: Caenorhabditis elegans
Source: Gene Ontology annotations
Aspect: biological process
Evidence codes: NAS non-traceable author statement

Genes annotated directly (5):
- vps-16 (Vacuolar protein sorting-associated protein 16 homolog): involved in, NAS PMID:25273556
- vps-8 (Vacuolar protein sorting-associated protein 8 central domain-containing protein;Vps8 domain-containing protein): involved in, NAS PMID:25273556
- vps-11 (Vacuolar protein sorting-associated protein 11 homolog): involved in, NAS PMID:25273556
- vps-18 (Vacuolar protein sorting-associated protein 18 homolog): involved in, NAS PMID:25273556
- vps-33.2 (Vacuolar protein sorting-associated protein 33B): involved in, NAS PMID:25273556

Complexes and other annotated entities (1):
- CORVET tethering complex: involved in, NAS PMID:25273556

GO term: regulation of vacuole fusion, non-autophagic
Any process that modulates the frequency, rate or extent of the fusion of two vacuole membranes to form a single vacuole.
Identifier: GO:0032889
Parent terms: is a regulation of vacuole organization
Regulates: regulates vacuole fusion, non-autophagic
